Organism: Homo sapiens
Source: Probes & Drugs

Targets (7):
- CDK5 (cyclin dependent kinase 5): biochemical pActivity 5.68
- GSK3-BETA: biochemical pActivity 6.24
- GSK3A (glycogen synthase kinase 3 alpha): biochemical pActivity 6.24
- CDK5R1 (cyclin dependent kinase 5 regulatory subunit 1): biochemical pActivity 5.68
- DYRK1A (dual specificity tyrosine phosphorylation regulated kinase 1A): biochemical pActivity 5.89
- CHEK1 (checkpoint kinase 1): biochemical pActivity 7.62
- CLK1 (CDC like kinase 1): biochemical pActivity 6.28

Compound: PD084621
